# corticotropin

Organism: Homo sapiens
Source: DrugCentral

Targets (4):
- MC4R (melanocortin 4 receptor): agonist; pKi 6.16; gpcr
- MC2R (melanocortin 2 receptor): agonist; mechanism of action; gpcr
- MC3R (melanocortin 3 receptor): agonist; pKi 7.06; gpcr
- MC1R (melanocortin 1 receptor): agonist; pKi 8.6; gpcr
